protein destabilization
Arabidopsis thaliana, Gene Ontology annotations

Any process that decreases the stability of a protein, making it more vulnerable to degradative processes or aggregation.

Identifier: GO:0031648
Synonyms: negative regulation of protein stability; protein destabilisation
Parent terms: is a regulation of protein stability
Aspect: biological process
Evidence codes: IDA direct assay; IEP expression pattern; IMP mutant phenotype

Genes annotated directly (4):
- AT1G61620 (phosphoinositide binding protein): acts upstream of or within, IEP PMID:24838976
- AT1G71020 (ARM repeat superfamily protein): acts upstream of or within, IMP PMID:26163577
- CDC48 (cell division cycle 48): acts upstream of or within, IMP PMID:27340941
- DAL1 (E3 Ubiquitin ligase family protein): acts upstream of or within, IDA PMID:27799549
